Organism: Homo sapiens
Source: Harmonizome dataset GeneRIF Biological Term Annotations
Set type: biological term
Association: gene-biological term associations from literature-supported statements describing functions of genes
Measurement: association by literature curation

Genes (43):
ABCB1, ACHE, APOE, CD163, CDKN1A, CDKN2A, CRP, EDN1, ENO2, EPHX1, ERCC1, ERCC2, GADD45A, GSTM1, GSTP1, GSTT1, GYPA, HGF, IL6, MBP, MDM2, MPO, MUTYH, NFKB1, NOS3,
NPPB, NQO1, NUDT1, OGG1, OTX2, PLSCR1, PON1, PRKN, S100B, SOD2, TNF, TP53, UCHL1, UGT1A6, VDAC1, VDR, XRCC1, XRCC3

Set: poisoning
